Organism: Homo sapiens
Source: Enrichr library Jensen COMPARTMENTS
Set type: proteins located in a subcellular compartment
Resource: http://compartments.jensenlab.org/

Genes (84):
- TPX2 (TPX2 microtubule nucleation factor)
- NDEL1 (nudE neurodevelopment protein 1 like 1)
- WNT8A (Wnt family member 8A)
- NUMA1 (nuclear mitotic apparatus protein 1)
- KANK1 (KN motif and ankyrin repeat domains 1)
- OPN1LW (opsin 1, long wave sensitive)
- TRMT1 (tRNA methyltransferase 1)
- TUBA1C (tubulin alpha 1c)
- FOLH1 (folate hydrolase 1)
- TTLL1 (TTL family tubulin polyglutamylase complex subunit L1)
- SNX1 (sorting nexin 1)
- GATD3 (glutamine amidotransferase class 1 domain containing 3)
- TWIST1 (twist family bHLH transcription factor 1)
- DCTN2 (dynactin subunit 2)
- SERPINA5 (serpin family A member 5)
- CEP135 (centrosomal protein 135)
- ANO5 (anoctamin 5)
- VTRNA1
- PHLDB2 (pleckstrin homology like domain family B member 2)
- STOM (stomatin)
- MAPRE3 (microtubule associated protein RP/EB family member 3)
- CNTLN (centlein)
- TXNL1 (thioredoxin like 1)
- FOSL1 (FOS like 1, AP-1 transcription factor subunit)
- MAP4 (microtubule associated protein 4)
- ARHGEF2 (Rho/Rac guanine nucleotide exchange factor 2)
- TTLL9 (tubulin tyrosine ligase like 9)
- AGTPBP1 (ATP/GTP binding carboxypeptidase 1)
- KTN1 (kinectin 1)
- ERC1 (ELKS/RAB6-interacting/CAST family member 1)
- SLC25A16 (solute carrier family 25 member 16)
- TUBA3D (tubulin alpha 3d)
- MAP7 (microtubule associated protein 7)
- CEP350 (centrosomal protein 350)
- CCNA2 (cyclin A2)
- LEFTY1 (left-right determination factor 1)
- PIKFYVE (phosphoinositide kinase, FYVE-type zinc finger containing)
- MGAT4C (MGAT4 family member C)
- ARG2 (arginase 2)
- PAFAH1B1 (platelet activating factor acetylhydrolase 1b regulatory subunit 1)
- KIFC1 (kinesin family member C1)
- CLASRP (CLK4 associating serine/arginine rich protein)
- NIN (ninein)
- VPS72 (vacuolar protein sorting 72 homolog)
- TRIM36 (tripartite motif containing 36)
- PPFIA3 (PPFI scaffold protein A3)
- SCGB1D4 (secretoglobin family 1D member 4)
- DNAJC22 (DnaJ heat shock protein family (Hsp40) member C22)
- PTGS1 (prostaglandin-endoperoxide synthase 1)
- CLASP1 (cytoplasmic linker associated protein 1)
- TCOF1 (treacle ribosome biogenesis factor 1)
- PYDC1 (pyrin domain containing 1)
- IQGAP1 (IQ motif containing GTPase activating protein 1)
- LEFTY2 (left-right determination factor 2)
- CLIP1 (CAP-Gly domain containing linker protein 1)
- FOSL2 (FOS like 2, AP-1 transcription factor subunit)
- CCAR1 (cell division cycle and apoptosis regulator 1)
- KIF11 (kinesin family member 11)
- SIVA1 (SIVA1 apoptosis inducing factor)
- BABAM2 (BRISC and BRCA1 A complex member 2)
- USP8 (ubiquitin specific peptidase 8)
- TUB (TUB bipartite transcription factor)
- ECT2 (epithelial cell transforming 2)
- GPR176 (G protein-coupled receptor 176)
- PCNT (pericentrin)
- CTBP1 (C-terminal binding protein 1)
- TERF1 (telomeric repeat binding factor 1)
- TTL (tubulin tyrosine ligase)
- RIC1 (RIC1 partner of RAB6A GEF complex)
- USP4 (ubiquitin specific peptidase 4)
- CCNB1 (cyclin B1)
- TUBA3C (tubulin alpha 3c)
- KLHL21 (kelch like family member 21)
- PPFIA1 (PPFI scaffold protein A1)
- FMN1 (formin 1)
- NDE1 (nudE neurodevelopment protein 1)
- PARD3 (par-3 family cell polarity regulator)
- NEDD1 (NEDD1 gamma-tubulin ring complex targeting factor)
- THOC2 (THO complex subunit 2)
- SP3 (Sp3 transcription factor)
- TRPC4 (transient receptor potential cation channel subfamily C member 4)
- COG2 (component of oligomeric golgi complex 2)
- DIAPH3 (diaphanous related formin 3)
- DSP (desmoplakin)

Set: Cortical microtubule
